Organism: Sus scrofa
Source: Gene Ontology annotations
Aspect: molecular function
Evidence codes: EXP inferred from experiment; IBA biological aspect of ancestor; IEA electronic annotation

Genes annotated directly (1):
- PGM3 (phosphoglucomutase 3): enables, EXP PMID:468829; EXP PMID:4996162; IEA; IBA

GO term: phosphoacetylglucosamine mutase activity
Catalysis of the reaction: N-acetyl-alpha-D-glucosamine 1-phosphate = N-acetyl-D-glucosamine 6-phosphate.
Identifier: GO:0004610
Parent terms: is a intramolecular phosphotransferase activity
